Relations of Homo sapiens SYTL4 in curated interaction databases, through Pathway Commons

SYTL4 interacts with ARF6 (BioGRID) [PMID 35844135]; ARL1 (BioGRID) [PMID 35844135]; ARL10 (BioGRID) [PMID 35844135]; ARL11 (BioGRID) [PMID 35844135]; ARL13B (BioGRID) [PMID 35844135]; ARL14 (BioGRID) [PMID 35844135]; ARL15 (BioGRID) [PMID 35844135]; ARL16 (BioGRID) [PMID 35844135]; ARL4C (BioGRID) [PMID 35844135]; ARL5A (BioGRID) [PMID 35844135]; ARL8B (BioGRID) [PMID 35844135]; CCDC85B (IntAct/BioGRID/HPRD) [PMID 16189514]; CEP70 (IntAct/BioGRID) [PMID 25416956, 31515488]; CFTR (IntAct) [PMID 36012204]; DVL3 (IntAct/BioGRID) [PMID 32296183]; EVI5 (BioGRID) [PMID 26553929]; FCHO1 (IntAct/BioGRID) [PMID 32296183]; FXR2 (IntAct/BioGRID) [PMID 25416956, 32296183]; H2BC12L (IntAct/BioGRID) [PMID 30021884]; HMG20A (IntAct/BioGRID) [PMID 25416956, 31515488, 32296183]; HNF4A (BIND) [PMID 14988562]; HRAS (IntAct/BioGRID) [PMID 30194290, 30442766, 30639242]; INS (HPRD) [PMID 10497219]; KCNK3 (IntAct) [PMID 36012204]; KIFC3 (IntAct/BioGRID) [PMID 32296183].
SYTL4 interacts with KRAS (IntAct/BioGRID) [PMID 30194290, 30442766]; LMNA (IntAct/BioGRID) [PMID 30021884]; LMO1 (IntAct/BioGRID) [PMID 32296183]; LZTS1 (IntAct/BioGRID) [PMID 32296183]; METAP1 (IntAct/BioGRID) [PMID 30021884]; MYO5B (BioGRID) [PMID 26553929]; NRAS (IntAct/BioGRID) [PMID 30194290, 30442766]; OSBPL3 (IntAct/BioGRID) [PMID 32296183]; PRKAR1B (IntAct/BioGRID) [PMID 32296183]; RAB11A (BioGRID) [PMID 26553929, 34079125]; RAB27A (IntAct/BioGRID/HPRD) [PMID 11773082, 11865063, 12101244, 12176990, 12590134, 24700782 and 2 more]; RAB27B (IntAct/BioGRID/HPRD) [PMID 11956164, 28514442, 33961781]; RAB3A (IntAct/BioGRID/HPRD) [PMID 11773082, 11865063, 12590134, 26186194, 28514442, 33961781]; RAB3B (BioGRID) [PMID 26553929, 34079125]; RAB3D (IntAct/BioGRID) [PMID 32296183]; RAB8A (IntAct/BioGRID/HPRD) [PMID 11773082, 12176990, 12590134, 23140275, 24700782, 26553929 and 2 more]; RAB8B (IntAct/BioGRID) [PMID 28514442, 33961781]; RABIF (IntAct) [PMID 20360068]; ROPN1 (IntAct/BioGRID) [PMID 32296183]; SAR1A (BioGRID) [PMID 35844135]; SAR1B (BioGRID) [PMID 35844135]; SPANXN2 (IntAct/BioGRID) [PMID 32296183]; STAU1 (BioGRID) [PMID 36232890]; STX1A (BioGRID/HPRD) [PMID 12101244, 12590134]; STX2 (BioGRID) [PMID 24700782].
SYTL4 interacts with STX3 (BioGRID) [PMID 24700782, 26553929]; STXBP1 (IntAct/BioGRID/HPRD) [PMID 12590134, 15563604, 24700782, 32296183]; TBC1D1 (IntAct/BioGRID) [PMID 32296183]; TBC1D30 (BioGRID) [PMID 26553929]; TIPARP (BioGRID) [PMID 35439318]; TMEM79 (BioGRID) [PMID 32924931]; TRAP1 (IntAct/BioGRID) [PMID 30021884]; TRIM37 (IntAct/BioGRID) [PMID 32296183]; TRIM41 (IntAct/BioGRID) [PMID 32296183]; TUBA1A (BioGRID) [PMID 33042263]; UCHL1 (BioGRID) [PMID 32120844]; USP20 (IntAct/BioGRID) [PMID 19615732]; ZBTB7B (IntAct/BioGRID) [PMID 25416956]; ZBTB9 (IntAct/BioGRID) [PMID 32296183]; ZRANB1 (IntAct/BioGRID) [PMID 32296183].